# IPO7

Organism: Homo sapiens
Source: miEAA, miRTarBase mature

microRNAs (53):
hsa-miR-16-5p, hsa-miR-5000-5p, hsa-miR-6862-3p, hsa-miR-33a-3p, hsa-miR-9-5p, hsa-miR-6511b-3p, hsa-miR-570-5p, hsa-miR-2681-5p, hsa-miR-195-3p, hsa-miR-548ai, hsa-miR-8086, hsa-miR-4278, hsa-miR-455-5p, hsa-miR-513a-3p, hsa-miR-449c-3p, hsa-miR-4678, hsa-miR-548m, hsa-miR-1226-3p, hsa-miR-664b-3p, hsa-miR-6824-5p, hsa-miR-548ba, hsa-miR-1229-3p, hsa-miR-5696, hsa-miR-4450, hsa-miR-106b-5p,
hsa-miR-6511a-3p, hsa-miR-411-5p, hsa-miR-6853-3p, hsa-miR-92a-3p, hsa-miR-302d-5p, hsa-miR-340-5p, hsa-miR-6783-5p, hsa-miR-3606-3p, hsa-let-7a-5p, hsa-miR-548ag, hsa-miR-153-5p, hsa-let-7c-5p, hsa-miR-205-5p, hsa-miR-203a-3p, hsa-miR-582-5p, hsa-let-7b-5p, hsa-miR-204-5p, hsa-miR-7-5p, hsa-miR-101-3p, hsa-miR-1250-3p, hsa-miR-6784-3p, hsa-miR-302b-5p, hsa-miR-579-3p, hsa-miR-513c-3p, hsa-miR-6789-5p,
hsa-miR-16-2-3p, hsa-miR-302f, hsa-miR-331-5p
